Gene set: PMC7976711-40164 2021 217 MOESM1 ESM.docx-0-AKT1 AKT1
Species: Homo sapiens
Database: Enrichr library Rummagene kinases
Study: PMC7976711
Set type: gene sets mined from supplementary tables of open-access papers
Resource: https://rummagene.com/

Genes (12):
- BRAF (B-Raf proto-oncogene, serine/threonine kinase)
- DIS3 (DIS3 exosome endoribonuclease and 3'-5' exoribonuclease)
- EZH2 (enhancer of zeste 2 polycomb repressive complex 2 subunit)
- FLT3 (fms related receptor tyrosine kinase 3)
- JAK1 (Janus kinase 1)
- MAPK1 (mitogen-activated protein kinase 1)
- NOTCH2 (notch receptor 2)
- PRF1 (perforin 1)
- RUNX1 (RUNX family transcription factor 1)
- SMC3 (structural maintenance of chromosomes 3)
- TNFAIP3 (TNF alpha induced protein 3)
- WT1 (WT1 transcription factor)
